HLA-DOA (Homo sapiens): relations recorded in curated interaction databases

HLA-DOA interacts with H3-4 (IntAct/BioGRID) [PMID 30021884]; HLA-DMA (IntAct/HPRD) [PMID 9311912, 23222639]; HLA-DMB (IntAct/DIP) [PMID 23222639]; HLA-DOB (IntAct/DIP) [PMID 23222639]; HTR3A (IntAct/BioGRID) [PMID 28514442, 33961781]; ITM2A (IntAct/BioGRID) [PMID 28514442, 33961781]; RAF1 (IntAct) [PMID 19444311]; REL (IntAct/BioGRID) [PMID 25416956]; TAF1 (BIND) [PMID 12808131].